Panel: Prostate Cancer
Organism: Homo sapiens
Source: PanelApp Australia gene panels (green: diagnostic grade; amber: borderline; red: low evidence)
This panel contains genes associated with prostate cancer. Further information on the testing criteria for prostate cancer can be found at eviQ: https://www.eviq.org.au/cancer-genetics/adult/genetic-testing-using-cancer-gene-panels/3648-prostate-cancer-panel-testing Only ‘Green’ genes should be tested and analysed for clinical testing, as they have sufficient peer-reviewed published evidence of association with prostate cancer and are clinically actionable for diagnostic and/or predictive genetic testing. Ensure testing includes copy number variant (CNV) analysis, as CNVs contribute to a clinically significant proportion of pathogenic variants associated with familial risk of cancer. This panel has been compared against the Genomics England PanelApp and aligned with any assessments by ClinGen. This panel has been developed under the guidance of experts in cancer genetics (Dr Helen Mar Fan and Dr Nicola Poplawski).
Parent terms: is a Cancer Predisposition

Genes on the panel (12):
- ATM (ATM serine/threonine kinase): green, (monoallelic; Prostate cancer, MONDO:0008315; ATM-related cancer predisposition, MONDO:0700270)
- BRCA1 (BRCA1 DNA repair associated): green, (monoallelic; Prostate cancer, MONDO:0008315; BRCA1-related cancer predisposition, MONDO:0700268)
- BRCA2 (BRCA2 DNA repair associated): green, (monoallelic; Prostate cancer, MONDO:0008315; BRCA2-related cancer predisposition, MONDO:0700269)
- CHEK2 (checkpoint kinase 2): green, (monoallelic; Prostate cancer, MONDO:0008315; CHEK2-related cancer predisposition, MONDO:0700271)
- EPCAM (epithelial cell adhesion molecule): green, (monoallelic; Prostate cancer, MONDO:0008315; Lynch syndrome 8, MONDO:0013196)
- HOXB13 (homeobox B13): green, (monoallelic; Prostate cancer, MONDO:0008315; Prostate cancer, susceptibility to, MIM#610997)
- MLH1 (mutL homolog 1): green, (both monoallelic and biallelic (but biallelic mutations cause a more severe disease form); Prostate cancer, MONDO:0008315; Lynch syndrome 2, MONDO:0012249)
- MSH2 (mutS homolog 2): green, (both monoallelic and biallelic (but biallelic mutations cause a more severe disease form); Prostate cancer, MONDO:0008315; Lynch syndrome 1, MONDO:0007356)
- MSH6 (mutS homolog 6): green, (both monoallelic and biallelic (but biallelic mutations cause a more severe disease form); Prostate cancer, MONDO:0008315; Lynch syndrome 5, MONDO:0013710)
- PALB2 (partner and localizer of BRCA2): green, (monoallelic; Prostate cancer, MONDO:0008315; PALB2-related cancer predisposition, MONDO:0700272)
- PMS2 (PMS1 homolog 2, mismatch repair system component): green, (both monoallelic and biallelic (but biallelic mutations cause a more severe disease form); Prostate cancer, MONDO:0008315; Lynch syndrome 4, MONDO:0013699)
- TP53 (tumor protein p53): green, (monoallelic; Prostate cancer, MONDO:0008315; Li-Fraumeni syndrome, MONDO:0018875)
